# centriole replication (GO:0007099)

Organism: Mus musculus
Source: miEAA, GO Annotations indirect mature

microRNAs (25):
- mmu-miR-1b-5p
- mmu-miR-467g
- mmu-miR-31-5p
- mmu-miR-1967
- mmu-miR-466m-3p
- mmu-miR-3087-3p
- mmu-miR-466d-3p
- mmu-miR-297b-3p
- mmu-miR-34b-3p
- mmu-miR-466a-3p
- mmu-miR-3064-5p
- mmu-miR-466o-3p
- mmu-miR-298-5p
- mmu-miR-3085-3p
- mmu-miR-466c-3p
- mmu-miR-5135
- mmu-miR-466e-3p
- mmu-miR-3470b
- mmu-miR-466f-3p
- mmu-miR-3110-5p
- mmu-miR-466b-3p
- mmu-miR-5125
- mmu-miR-466p-3p
- mmu-miR-709
- mmu-miR-376c-3p
